# hyperekplexia

Organism: Danio rerio
Source: Alliance of Genome Resources disease annotations
Evidence codes: IEA electronic annotation; TAS traceable author statement

A nervous system disease characterized by an exaggerated startle response to sudden, unexpected auditory or tactile stimuli and hypertonia.

Associated genes (1):
- glra1 (glycine receptor, alpha 1): implicated, TAS (udm105) PMID:31048868 | implicated via orthology, IEA based on Glra1 (Mmu)

Further genes annotated to more specific terms (11):
- arhgef9a (Cdc42 guanine nucleotide exchange factor 9a)
- arhgef9b (Cdc42 guanine nucleotide exchange factor 9b)
- atad1a (ATPase family AAA domain containing 1a)
- atad1b (ATPase family AAA domain containing 1b)
- gad2 (glutamate decarboxylase 2)
- glrba (glycine receptor, beta a)
- glrbb (glycine receptor, beta b)
- hsd17b4 (hydroxysteroid 17-beta dehydrogenase 4)
- slc6a5 (solute carrier family 6 member 5)
- trak1a (trafficking protein, kinesin binding 1a)
- trak1b (trafficking protein, kinesin binding 1b)

Identifier: DOID:0060695
Synonyms: congenital stiff man syndrome; exagerrated startle reflex; exaggerated startle reaction; hyperekplexias; Kok disease; startle disease
Parent terms: is a central nervous system disease; is a Muscle Rigidity
Child terms with annotated genes: hyperekplexia 1 (1); hyperekplexia 2 (2); hyperekplexia 3 (1); developmental and epileptic encephalopathy 8 (2); hyperekplexia 4 (2); Stiff-Person syndrome (4)
